# dentin caries

Organism: Homo sapiens
Source: Harmonizome dataset DISEASES Text-mining Gene-Disease Association Evidence Scores
Set type: disease
Association: gene-disease associations from automated text-mining of biomedical literature
Measurement: association by text-mining

Genes (19):
- CDIPT (CDP-diacylglycerol--inositol 3-phosphatidyltransferase)
- FAT1 (FAT atypical cadherin 1)
- DSPP (dentin sialophosphoprotein)
- AURKA (aurora kinase A)
- CXCL2 (C-X-C motif chemokine ligand 2)
- BGN (biglycan)
- COX5A (cytochrome c oxidase subunit 5A)
- TLR2 (toll like receptor 2)
- GPI (glucose-6-phosphate isomerase)
- ANGPTL6 (angiopoietin like 6)
- DCN (decorin)
- CXCL1 (C-X-C motif chemokine ligand 1)
- GNAS (GNAS complex locus)
- NOD2 (nucleotide binding oligomerization domain containing 2)
- MMP3 (matrix metallopeptidase 3)
- CXCL10 (C-X-C motif chemokine ligand 10)
- MGAM (maltase-glucoamylase)
- TSPO (translocator protein)
- TLR4 (toll like receptor 4)
